NECAB1
Homo sapiens, Enrichr library BioPlex 2017

Set type: proteins that physically interact with the named protein or belong to its complex
Resource: http://bioplex.hms.harvard.edu/

Genes (10):
NECAB2, MCRS1, RNF138, NECAB3, UTP4, CCDC6, KANSL2, IP6K3, RAI14, MPRIP
